WDR20 (Homo sapiens): relations recorded in curated interaction databases

WDR20 interacts with ALS2 (BioGRID) [PMID 33961781]; AMFR (BioGRID) [PMID 29655804]; APEX1 (BioGRID) [PMID 28986522]; AR (BioGRID) [PMID 26462181]; ARL13B (BioGRID) [PMID 35844135]; ARL14 (BioGRID) [PMID 35844135]; ARL15 (BioGRID) [PMID 35844135]; ATG9A (BioGRID) [PMID 34369648]; BRD2 (BioGRID) [PMID 31753913]; BRD4 (BioGRID) [PMID 31753913]; CD3D (BioGRID) [PMID 29655804]; CIRBP (BioGRID) [PMID 24981860]; COL11A2 (IntAct/BioGRID) [PMID 19615732]; CX3CL1 (BioGRID) [PMID 33961781]; DAPP1 (IntAct/BioGRID) [PMID 25814554]; DCAF4 (BioGRID) [PMID 30945288]; DLG1 (IntAct) [PMID 29144123, 30126976]; ESR1 (IntAct/BioGRID) [PMID 31527615]; FBXW5 (IntAct/BioGRID) [PMID 19615732, 28514442, 33961781]; FERMT2 (IntAct/BioGRID) [PMID 28514442, 33961781]; FGFR3 (IntAct) [PMID 32814053]; GSN (IntAct) [PMID 32814053]; H1-2 (IntAct/BioGRID) [PMID 30021884]; HERC2 (IntAct) [PMID 29426014]; HNRNPH1 (BioGRID) [PMID 26760575].
WDR20 interacts with HRAS (IntAct) [PMID 30194290]; HSP90AA1 (IntAct/BioGRID) [PMID 26496610]; HSPB8 (IntAct/BioGRID) [PMID 28514442, 33961781]; IL17RB (BioGRID) [PMID 33961781]; KCNJ2 (IntAct) [PMID 32541000]; KCNK3 (IntAct) [PMID 36012204]; KRAS (IntAct/BioGRID) [PMID 30194290, 30639242, 34079125]; LAMP1 (BioGRID) [PMID 34079125]; LAMP2 (BioGRID) [PMID 34079125]; LAMTOR1 (BioGRID) [PMID 34079125]; LIG4 (BioGRID) [PMID 22990118]; LRP4 (BioGRID) [PMID 33961781]; LYN (BioGRID) [PMID 34079125]; MARCKS (BioGRID) [PMID 34079125]; MRM1 (IntAct/BioGRID) [PMID 26186194, 28514442, 33961781]; NRAS (IntAct/BioGRID) [PMID 30194290, 30639242]; OPTN (IntAct/BioGRID) [PMID 19615732, 28514442, 33961781]; PAK4 (BioGRID) [PMID 33961781]; PDHA1 (IntAct/BioGRID) [PMID 19615732]; PHLPP1 (IntAct/BioGRID) [PMID 19615732, 25216524, 27880917, 33397691, 33961781]; PHLPP2 (IntAct/BioGRID) [PMID 19615732, 25216524, 27880917, 33961781]; PKN2 (IntAct/BioGRID) [PMID 19615732]; PNMA2 (BioGRID) [PMID 33961781]; POLR1C (IntAct/BioGRID) [PMID 19615732]; RAB2A (BioGRID) [PMID 34079125].
WDR20 interacts with RAD51AP1 (BioGRID) [PMID 33961781]; RNF19B (IntAct/BioGRID) [PMID 28514442, 33961781]; RPRM (BioGRID) [PMID 33961781]; SGO1 (BioGRID) [PMID 33961781]; SNRPF (BioGRID) [PMID 35271311]; SOCS6 (BioGRID) [PMID 28883622]; SURF2 (IntAct/BioGRID) [PMID 19615732]; SYVN1 (BioGRID) [PMID 29655804]; TGOLN2 (IntAct/BioGRID) [PMID 29568061]; TMEM17 (IntAct/BioGRID) [PMID 26638075]; TMEM266 (IntAct/BioGRID) [PMID 28514442, 33961781]; TRA (BioGRID) [PMID 29655804]; TRIM35 (IntAct/BioGRID) [PMID 28514442, 33961781]; TRIM67 (BioGRID) [PMID 36215168]; TSPYL6 (IntAct/BioGRID) [PMID 28514442, 33961781]; TYK2 (IntAct/BioGRID) [PMID 25852190]; UBL4A (IntAct/BioGRID) [PMID 19615732]; UBXN1 (IntAct/BioGRID) [PMID 19615732]; UGT1A9 (BioGRID) [PMID 33961781]; USH1C (IntAct/BioGRID) [PMID 27173435]; USP1 (BioGRID) [PMID 24981860]; USP12 (IntAct/BioGRID) [PMID 19615732, 21183687, 24981860, 26462181, 26811477, 27373336 and 4 more]; USP12P1 (BioGRID) [PMID 20147737]; USP46 (IntAct/BioGRID) [PMID 19615732, 20147737, 21183687, 24981860, 26186194, 28514442 and 2 more]; VCP (BioGRID) [PMID 29655804].
WDR20 interacts with VSX1 (IntAct/BioGRID) [PMID 26186194, 35140242]; VSX2 (IntAct/BioGRID) [PMID 26186194, 28514442, 33961781]; WDR48 (IntAct/BioGRID) [PMID 19615732, 20147737, 24981860, 26462181, 27463890, 28514442 and 1 more]; XPO1 (BioGRID) [PMID 26673895]; YWHAB (IntAct/BioGRID) [PMID 19615732]; YWHAE (BioGRID) [PMID 35271311]; YWHAG (IntAct/BioGRID) [PMID 28514442, 33961781]; YWHAH (IntAct/BioGRID) [PMID 19615732, 28514442, 33961781]; YWHAQ (BioGRID) [PMID 23444366]; YWHAZ (BioGRID) [PMID 35271311]; ZDHHC17 (IntAct/BioGRID) [PMID 24705354].
WDR20 is in a complex with USP12 (CORUM) [PMID 20147737]; USP46 (CORUM) [PMID 20147737]; WDR48 (CORUM) [PMID 20147737].